Organism: Saccharomyces cerevisiae S288C
Source: Gene Ontology annotations
Aspect: biological process
Evidence codes: IEA electronic annotation

Genes annotated directly (1):
- COX10 (protoheme IX farnesyltransferase): involved in, IEA

GO term: heme O biosynthetic process
The chemical reactions and pathways resulting in the formation of heme O, a derivative of heme containing a 17-carbon hydroxyethylfarnesyl side chain at position 8 of the tetrapyrrole macrocycle.
Identifier: GO:0048034
Synonyms: haem O biosynthesis; haem O biosynthetic process; heme O anabolism; heme O biosynthesis; heme O formation; heme O synthesis
Parent terms: is a heme biosynthetic process
